Organism: Homo sapiens
Source: Enrichr library ARCHS4 TFs Coexp
Set type: genes whose expression correlates most with the named gene across public RNA-seq samples
Resource: http://amp.pharm.mssm.edu/archs4

Genes (299):
ABCA7, ABTB1, AC018755.18, ACAP1, ACSS1, ADAM8, ADGRE3, ADGRE5, ADGRG3, ADIPOR1, AHSP, AIF1, ALAS2, ALOX5, ANK1, APBB1IP, AQP9, ARHGAP25, ARHGAP27, ARHGAP30, ARHGAP4, ARHGAP45, ARHGAP9, ARHGDIB, ARMH1,
ARRB2, ATG16L2, AVP, B3GNT8, BLVRB, BST1, BTK, C11orf21, C19orf38, CAT, CBFA2T3, CCND3, CCNDBP1, CD244, CD300A, CD34, CD37, CD82, CEACAM3, CEACAM4, CFP, CHST13, CNPPD1, CNPY3, COMMD7,
CPPED1, CSF2RB, CSF3R, CXCR1, CXCR2, CYBA, CYBC1, CYTH4, CYTL1, DEF6, DMTN, DOK1, DOK3, DPEP2, DYSF, DYTN, EFHD2, EGFL7, EMID1, EPB42, ERMAP, EVI2B, FAM117A, FAM157A, FAM30B,
FAM30C, FAM78A, FBXO7, FCGR3B, FECH, FERMT3, FES, FFAR2, FGD3, FKBP8, FLI1, FLOT2, FMNL1, FPR1, FPR2, FRAT1, FRAT2, GAPT, GATA1, GATA2, GCA, GFI1B, GLT1D1, GMFG, GMIP,
GMPR, GNA15, GPR146, GPSM3, GRK6, GSDMD, GSTK1, GYPA, GYPC, HBA1, HBA2, HBB, HBBP1, HBD, HBM, HBQ1, HCG27, HCK, HCLS1, HEMGN, HHEX, HLA-C, HLA-E, HMBS, HPS1,
HRH2, HSH2D, ICAM2, ICAM3, ICAM4, IFITM2, IGHJ2P, IL16, IL17RA, INKA1, INPP5D, ITGA2B, JAML, KEL, KLF1, LAPTM5, LGALS9, LILRA1, LILRA2, LILRA5, LILRA6, LILRB3, LIMD2, LINGO3, LLNLF-173C4.2,
LMO2, LRCH4, LRRC25, LSP1, LST1, LYN, MACROH2A1, MAN2A2, MAPK14, MAX, MBOAT7, MFNG, MMP25, MNDA, MPP1, MSRB1, MYD88, MYO1F, NADK, NAPRT, NBEAL2, NCF1, NCF1B, NCF1C, NCF2,
NCF4, NCOA4, NFAM1, NKX2-3, NLRC4, NMI, NR1H2, NRROS, NT5M, OAZ1, OR2W3, ORAI1, OSBP2, P2RX1, P2RY13, PADI4, PARVG, PHOSPHO1, PIK3CD, PIM1, PLCB2, PPM1F, PRAM1, PROK2, PRSS21,
PRSS57, PSTPIP1, PSTPIP2, PTGS1, PTPN6, PYCARD, R3HDM4, RAB37, RAB8A, RAC2, RASGRP2, RASGRP4, RASSF1, RCSD1, RGL4, RGS14, RGS19, RHAG, RHOG, RILP, RIN3, RNASET2, RNF130, RNF149, RNF166,
RNF220, RNF24, RP11-34P13.15, RP11-420K14.2, RP4-669L17.8, S1PR4, SASH3, SELL, SELPLG, SEPTIN6, SERPINB1, SHKBP1, SIGLEC10, SIGLEC14, SIGLEC5, SIPA1, SIRPB1, SIRPB2, SLC25A37, SLC25A39, SLC39A3, SLC40A1, SMAP2, SMIM1, SNX20,
SPI1, SPINK2, SPN, SPSB3, STAG3L3, STAT5A, STAT5B, STING1, STK40, STRADB, STXBP2, SYK, TAGLN2, TAL1, TALDO1, TANGO2, TBC1D10C, TBXAS1, TESC, TESPA1, THEMIS2, TIPE2, TLR8, TMEM140, TMEM71,
TMEM91, TNFRSF10C, TNFRSF1A, TNFSF13, TREML3P, TSPAN32, TXNIP, UBA7, UCP2, UNC13D, UROD, USP20, VAMP8, VASP, VNN2, VSIR, WAS, WIPF1, XK, XPO6, YPEL3, ZDHHC18, ZFP36L2, ZYX

Gene set: NFE2 human tf ARCHS4 coexpression
